CKAP2L
Homo sapiens, miEAA, NPInter mature

microRNAs (9):
hsa-miR-424-5p, hsa-miR-16-1-3p, hsa-miR-15b-5p, hsa-miR-103a-2-5p, hsa-miR-497-3p, hsa-miR-296-3p, hsa-miR-224-5p, hsa-miR-503-3p, hsa-miR-195-3p
